Set: Schizoaffective disorder, bipolar type
Species: Homo sapiens
Database: Enrichr library DisGeNET
Set type: genes associated with a disease
Resource: https://www.disgenet.org

Genes (9):
ARHGEF7, ASCC1, CD40, CHRNA7, DISC1, GABRA4, GABRB1, HTR2A, NFKB1
